Organism: Drosophila melanogaster
Source: Gene Ontology annotations
Aspect: biological process
Evidence codes: ISS sequence or structural similarity

Genes annotated directly (1):
- Swt1 (Swt1 RNA endoribonuclease): involved in, ISS PMID:19127978

GO term: nuclear mRNA surveillance of mRNP export
The set of processes involved in identifying and degrading incorrectly formed or aberrant nuclear mRNPs docked at the nuclear pore complex prior to export to the cytoplasm.
Identifier: GO:0071032
Synonyms: nuclear mRNA catabolic process of mRNAs in aberrant mRNPs; nuclear mRNA quality control of mRNAs in aberrant mRNPs
Parent terms: is a nuclear mRNA surveillance
